Organism: Homo sapiens
Source: Harmonizome dataset GO Biological Process Annotations 2015
Set type: biological process

Genes (72):
ADCYAP1, AK1, AK2, AK3, AK5, AK9, ALDOA, AMPD3, ATP5F1A, ATP5F1B, ATP5F1C, ATP5F1D, ATP5F1E, ATP5MC1, ATP5MC2, ATP5MC3, ATP5ME, ATP5MF, ATP5MG, ATP5MGL, ATP5PB, ATP5PD, ATP5PF, ATP5PO, ATP6V0A1,
ATP6V0A2, ATP6V0A4, ATP6V1A, ATP6V1B1, ATP6V1B2, ATP7A, BAD, CHCHD10, CTNS, DMAC2L, ENTPD5, FIGNL1, FXN, GUK1, ITPA, LDHC, MSH2, MT-ATP6, MT-ATP8, MT-CO1, NADK, NDUFS1, NIPSNAP2, NME1, NME3,
NME4, NME5, NME6, NME7, NME8, NME9, NSF, PKLR, PRKAG2, RP2, SLC25A13, SLC25A25, STOML2, SURF1, TCIRG1, TEFM, TGFB1, UQCRB, UQCRC1, UQCRC2, UQCRH, VPS9D1

Gene list: purine ribonucleoside triphosphate metabolic process
The chemical reactions and pathways involving purine ribonucleoside triphosphate, a compound consisting of a purine base linked to a ribose sugar esterified with triphosphate on the sugar. (Gene Ontology, GO_0009205)
Link: http://amigo.geneontology.org/amigo/term/GO:0009205
